Organism: Homo sapiens
Source: MSigDB 2026.2.Hs, BioCarta pathways

Members (18):
- CALM1 (calmodulin 1)
- CALM2 (calmodulin 2)
- CALM3 (calmodulin 3)
- CDKN1A (cyclin dependent kinase inhibitor 1A)
- GNAQ (G protein subunit alpha q)
- MARCKS (myristoylated alanine rich protein kinase C substrate)
- NFATC1 (nuclear factor of activated T cells 1)
- NFATC2 (nuclear factor of activated T cells 2)
- NFATC3 (nuclear factor of activated T cells 3)
- NFATC4 (nuclear factor of activated T cells 4)
- PLCG1 (phospholipase C gamma 1)
- PPP3CA (protein phosphatase 3 catalytic subunit alpha)
- PPP3CB (protein phosphatase 3 catalytic subunit beta)
- PPP3CC (protein phosphatase 3 catalytic subunit gamma)
- PRKCA (protein kinase C alpha)
- PRKCB (protein kinase C beta)
- SP1 (Sp1 transcription factor)
- SP3 (Sp3 transcription factor)

Set: BIOCARTA_CALCINEURIN_PATHWAY
Effects of calcineurin in Keratinocyte Differentiation. The differentiation of keratinocytes constantly replenishes the upper layers of human skin we lose each day. One factor that contributes to terminal keratinocyte differentiation is increased levels of intracellular calcium. Adding calcium to the medium of cultured keratinocytes elevates intracellular calcium and triggers differentiation. Intracellular calcium levels are also increased in response to phospholipase C activation, producing IP3 and releasing calcium from stores in the ER. Intracellular calcium alters multiple signaling pathways, one of which is binding to calmodulin to activate the serine-threonine protein phosphatase calcineurin. Calcineurin dephosphorylates and activates the transcription factor NFAT and both calcineurin and NFAT are expressed in differentiating keratinocytes. Activated NFAT can regulate transcription through binding its own cognate DNA binding site. One marker of keratinocyte differentiation, the p21 gene, is activated by NFAT by a different mechanism, with NFAT activating the p21 promoter by acting as a coactivator for the transcription factors Sp1 and Sp3. Another protein activated by calcium that may be involved in keratinocyte differentiation is protein kinase C (PKC). One substrate of activated PKC is MARCKS (myristoylated alanine-rich kinase C substrate). Phosphorylation of MARCKS by PKC in intact keratinocytes is not induced during calcium-induced differentiation, but does increase when tested in vitro. PKC activity is increased by calcium during keratinocyte differentiation but PKC MARCKS phosphorylation is blocked by the formation of a complex between calmodulin and MARCKS. The immunosuppressants cyclosporin-A (CsA) and FK506 inhibit T cell activation through indirect inhibition of NFAT activation and have several side effects including changes in the skin, suggesting that calcineurin activity may play a role in normal skin physiology. CsA is used to treat psoriasis, a disease involving abnormal proliferation of skin cells. The activity of CsA in treating psoriasis may involve inhibition of immune cells, but may also directly involve inhibition of calcineurin activity in keratinocytes.
